muscle cell of abdominal 4 lateral oblique muscle 1
Drosophila melanogaster, FlyBase phenotype annotations (phenotypic class, or the anatomical structure affected)

Any muscle cell (FBbt:00005074) that is part of some abdominal 4 lateral oblique muscle 1 (FBbt:00058602).

Identifier: FBbt:00000790
Synonyms: A4 LO1 cell
Parent terms: is a muscle cell of A1-7 lateral oblique muscle 1; is a abdominal 4 oblique muscle cell; part of abdominal 4 lateral oblique muscle 1

Genes whose perturbation gives this phenotype (2):
- Tig (Tiggrin): Tig<x> PMID:9521906
- ab (abrupt): ab<clu3> PMID:7498790; ab<clu2> PMID:7498790; ab<clu-1> PMID:7498790; 2 more
